Organism: Homo sapiens
Source: Enrichr library IDG Drug Targets 2022
Set type: protein targets of a drug or compound
Resource: https://drugcentral.org/

Genes (18):
- GABRA1 (gamma-aminobutyric acid type A receptor subunit alpha1)
- GABRG3 (gamma-aminobutyric acid type A receptor subunit gamma3)
- TSPO (translocator protein)
- GABRA6 (gamma-aminobutyric acid type A receptor subunit alpha6)
- GABRG2 (gamma-aminobutyric acid type A receptor subunit gamma2)
- GABRG1 (gamma-aminobutyric acid type A receptor subunit gamma1)
- GABRB3 (gamma-aminobutyric acid type A receptor subunit beta3)
- ABCB11 (ATP binding cassette subfamily B member 11)
- GABRA3 (gamma-aminobutyric acid type A receptor subunit alpha3)
- GABRB1 (gamma-aminobutyric acid type A receptor subunit beta1)
- GABRQ (gamma-aminobutyric acid type A receptor subunit theta)
- GABRP (gamma-aminobutyric acid type A receptor subunit pi)
- GABRD (gamma-aminobutyric acid type A receptor subunit delta)
- GABRA2 (gamma-aminobutyric acid type A receptor subunit alpha2)
- GABRA4 (gamma-aminobutyric acid type A receptor subunit alpha4)
- GABRB2 (gamma-aminobutyric acid type A receptor subunit beta2)
- GABRE (gamma-aminobutyric acid type A receptor subunit epsilon)
- GABRA5 (gamma-aminobutyric acid type A receptor subunit alpha5)

Gene list: Alpidem
